Phenotype: Incomprehensible speech
Species: Homo sapiens
Database: Human Phenotype Ontology gene annotations
Identifier: HP:0002546
Parent terms: is a Abnormal speech pattern

Genes with this phenotype in their diseases (8):
- CC2D1A (coiled-coil and C2 domain containing 1A): intellectual developmental disorder, autosomal recessive 3 (OMIM:608443, 1/1)
- FOXP2 (forkhead box P2): Isolated childhood apraxia of speech (ORPHA:209908, frequent); childhood apraxia of speech (OMIM:602081)
- FXN (frataxin): Friedreich ataxia (ORPHA:95, occasional)
- GATAD2B (GATA zinc finger domain containing 2B): Severe intellectual disability-poor language-strabismus-grimacing face-long fingers syndrome (ORPHA:363686, occasional)
- GRIN2A (glutamate ionotropic receptor NMDA type subunit 2A): Rolandic epilepsy-speech dyspraxia syndrome (ORPHA:163721, occasional)
- SATB2 (SATB homeobox 2): 2q32q33 deletion syndrome (ORPHA:251019, occasional)
- SRPX2 (sushi repeat containing protein X-linked 2): Rolandic epilepsy-speech dyspraxia syndrome (ORPHA:163721, occasional)
- YME1L1 (YME1 like 1 ATPase): optic atrophy 11 (OMIM:617302, 1/3)
